Organism: Gallus gallus
Source: Gene Ontology annotations
Aspect: biological process
Evidence codes: IEA electronic annotation

Genes annotated directly: involved in, IEA (4):
FGFR4, HGF, PDGFRB, SMOC2

Further genes annotated to more specific terms (5):
- ATM (ATM serine/threonine kinase)
- PARN (poly(A)-specific ribonuclease)
- POT1 (protection of telomeres 1)
- PTGES3 (prostaglandin E synthase 3)
- TNKS (tankyrase)

GO term: positive regulation of DNA biosynthetic process
Any process that activates or increases the frequency, rate or extent of DNA biosynthetic process.
Identifier: GO:2000573
Synonyms: positive regulation of DNA anabolism; positive regulation of DNA biosynthesis; positive regulation of DNA formation; positive regulation of DNA synthesis
Parent terms: is a positive regulation of macromolecule biosynthetic process; is a positive regulation of DNA metabolic process; is a regulation of DNA biosynthetic process
Regulates: positively regulates DNA biosynthetic process
Child terms with annotated genes: positive regulation of telomere maintenance via telomerase (5)
